Organism: Bos taurus
Source: Gene Ontology annotations
Aspect: biological process
Evidence codes: IEA electronic annotation

Genes annotated directly (1):
- MYOCD (myocardin): involved in, IEA

Further genes annotated to more specific terms (2):
SIX4 EPHB1

GO term: negative regulation of skeletal muscle cell differentiation
Any process that stops, prevents or reduces the frequency, rate or extent of skeletal muscle cell differentiation.
Identifier: GO:2001015
Parent terms: is a negative regulation of cell differentiation; is a regulation of skeletal muscle cell differentiation
Regulates: negatively regulates skeletal muscle cell differentiation
Child terms with annotated genes: negative regulation of satellite cell differentiation (2)
